Organism: Homo sapiens
Source: Harmonizome dataset GO Biological Process Annotations 2023
Set type: biological process
Association: gene-biological process associations from curated gene annotations
Measurement: association by literature curation

Genes (28):
NEURL1, BEND6, ARRB1, LFNG, TSPAN15, HIF1AN, CDK3, YTHDF2, HEY1, GATA2, DLK2, DLL4, METTL3, AKT1, TCIM, CCNC, NRARP, ZBTB7A, RITA1, CHAC1, DLK1, FBXW7, NIBAN2, EGFL7, WWP2,
MMP14, ARRDC1, MAGEA1

Gene set: negative regulation of Notch signaling pathway
Any process that stops, prevents, or reduces the frequency, rate or extent of the Notch signaling pathway. (Gene Ontology, GO_0045746)
Link: http://amigo.geneontology.org/amigo/term/GO_0045746
